Organism: Homo sapiens
Source: Harmonizome dataset DGIdb Drug Targets 2026
Set type: drug
Association: protein-drug associations by data aggregation and curation
Measurement: association by data aggregation

Genes (24):
- PAX5 (paired box 5)
- AIP (AHR interacting HSP90 co-chaperone)
- AHRR (aryl hydrocarbon receptor repressor)
- KRT17 (keratin 17)
- ARNT (aryl hydrocarbon receptor nuclear translocator)
- VDAC2 (voltage dependent anion channel 2)
- CYP4B1 (cytochrome P450 family 4 subfamily B member 1)
- GRB2 (growth factor receptor bound protein 2)
- CDH17 (cadherin 17)
- TDO2 (tryptophan 2,3-dioxygenase)
- CDKN1B (cyclin dependent kinase inhibitor 1B)
- CBL (Cbl proto-oncogene)
- SLC2A1 (solute carrier family 2 member 1)
- UGT1A4 (UDP glucuronosyltransferase family 1 member A4)
- MDM2 (MDM2 proto-oncogene)
- DPP4 (dipeptidyl peptidase 4)
- DNMT1 (DNA methyltransferase 1)
- GFAP (glial fibrillary acidic protein)
- AHR (aryl hydrocarbon receptor)
- TGFB1 (transforming growth factor beta 1)
- MAPK8 (mitogen-activated protein kinase 8)
- SLC2A4 (solute carrier family 2 member 4)
- BDNF (brain derived neurotrophic factor)
- NFE2L2 (NFE2 like bZIP transcription factor 2)

Gene list: TCDD
Link: https://dgidb.org/results?searchType=drug&searchTerms=TCDD
